Cell type: Epithelial cell Type 1, Lung
Species: Homo sapiens
Database: CellMarker 2.0
Papers: Identification of kidney injury released circulating osteopontin as causal agent of respiratory failure. Science advances 2022 (PMID 35213222)
Tissue: Lung
Condition: normal

Marker genes (1):
- HOPX (HOP homeobox): experiment (PMID 35213222)
